Organism: Homo sapiens
Source: Harmonizome dataset PhosphoSitePlus Substrates of Kinases
Set type: kinase
Association: substrate-kinase associations from low-throughput or high-throughput phosphoproteomics data
Measurement: association by data aggregation

Genes (1):
BAD

Gene set: PIM3
Pim-3 proto-oncogene, serine/threonine kinase. The protein encoded by this gene belongs to the Ser/Thr protein kinase family, and PIM subfamily. This gene is overexpressed in hematological and epithelial tumors and is associated with MYC coexpression. It plays a role in the regulation of signal transduction cascades, contributing to both cell proliferation and survival, and provides a selective advantage in tumorigenesis. [provided by RefSeq, Jun 2012] (NCBI Entrez Gene Database, 415116)
Link: http://www.ncbi.nlm.nih.gov/gene/415116
